GO term: negative regulation of amyloid precursor protein catabolic process
Species: Gallus gallus
Database: Gene Ontology annotations
Description: Any process that stops, prevents or reduces the frequency, rate or extent of amyloid precursor protein catabolic process.
Identifier: GO:1902992
Synonyms: down regulation of amyloid precursor protein breakdown; down regulation of amyloid precursor protein catabolic process; down regulation of amyloid precursor protein catabolism; down regulation of amyloid precursor protein degradation; down regulation of APP catabolic process; down regulation of APP catabolism
Parent terms: is a negative regulation of protein metabolic process; is a regulation of amyloid precursor protein catabolic process
Regulates: negatively regulates amyloid precursor protein catabolic process
Child terms with annotated genes: negative regulation of amyloid-beta formation (8)
Aspect: biological process
Evidence codes: IEA electronic annotation

Genes annotated directly (1):
- SORL1 (sortilin related receptor 1): involved in, IEA

Further genes annotated to more specific terms (7):
ADAM10 BIN1 CLU GDPD5 GGA3 IGF1 RTN1
